# ABarapaaa

Organism: Caenorhabditis elegans
Source: Alliance of Genome Resources curated wild-type expression

embryonic cell

Genes expressed here (3):
- egl-18 (Putative transcription factor egl-18): (Nematoda Life Stage, in situ reporter) PMID:11532911
- elt-6 (Transcription factor elt-6): (Nematoda Life Stage, in situ reporter) PMID:11532911
- hlh-2 (Helix-loop-helix protein hlh-2): (Nematoda Life Stage, immunohistochemistry) PMID:9187144

Identifier: WBbt:0005860
Parent terms: is a embryonic cell
